Relations of Homo sapiens SMCHD1 in curated interaction databases, through Pathway Commons

SMCHD1 interacts with ACTN4 (BioGRID) [PMID 24981860]; AHCY (BioGRID) [PMID 24981860]; ALDH18A1 (BioGRID) [PMID 24981860]; APEX1 (BioGRID) [PMID 34079125]; AR (BioGRID) [PMID 33640491, 35785414]; AURKB (IntAct/BioGRID) [PMID 32707033, 33961781]; BARD1 (BioGRID) [PMID 22990118]; BIN1 (IntAct/BioGRID) [PMID 31413325, 35271311]; BIRC3 (BioGRID) [PMID 30948266]; BRCA1 (IntAct/BioGRID) [PMID 29656893]; BRD2 (BioGRID) [PMID 30554943]; BRD3 (BioGRID) [PMID 30554943]; BRD4 (BioGRID) [PMID 32416067]; CAMK1 (BioGRID) [PMID 33961781]; CAMK2A (BioGRID) [PMID 33961781]; CBX1 (IntAct/BioGRID) [PMID 26496610]; CBX3 (BioGRID) [PMID 33961781, 34079125]; CCDC8 (BioGRID) [PMID 24711643]; CDC14A (BioGRID) [PMID 28675297]; CDC5L (IntAct/BioGRID) [PMID 20467437]; CENPA (BioGRID) [PMID 34079125]; CEP19 (BioGRID) [PMID 33961781]; CFTR (IntAct) [PMID 36012204]; CHERP (BioGRID) [PMID 24981860]; CIC (BioGRID) [PMID 29844126].
SMCHD1 interacts with CIT (BioGRID) [PMID 31586073]; CMTR1 (BioGRID) [PMID 30320910]; CNBP (BioGRID) [PMID 24981860]; COL6A1 (BioGRID) [PMID 35831314]; CUL7 (BioGRID) [PMID 24711643]; DACT2 (IntAct/BioGRID) [PMID 30021884]; DCPS (BioGRID) [PMID 29478914]; DDRGK1 (BioGRID) [PMID 32807901]; DERL1 (BioGRID) [PMID 28137758]; DGKG (BioGRID) [PMID 33961781]; ECPAS (BioGRID) [PMID 26344197]; EED (BioGRID) [PMID 24457600]; EEF1AKMT3 (BioGRID) [PMID 33961781]; EFTUD2 (BioGRID) [PMID 28515276]; ELF1 (IntAct/BioGRID) [PMID 35140242]; ELF4 (IntAct/BioGRID) [PMID 35140242]; ELK3 (IntAct/BioGRID) [PMID 35140242]; EPB41L3 (BioGRID) [PMID 24981860]; ERP44 (BioGRID) [PMID 24981860]; ESR1 (BioGRID) [PMID 33731348]; ESR2 (BioGRID) [PMID 29509190]; ETV3 (IntAct/BioGRID) [PMID 35140242]; EZH2 (BioGRID) [PMID 27634302]; FANCD2 (BioGRID) [PMID 31180492]; FBP1 (BioGRID) [PMID 32041737].
SMCHD1 interacts with FBXO6 (BioGRID) [PMID 22268729]; FGF11 (BioGRID) [PMID 28027390]; FN1 (IntAct/BioGRID) [PMID 19738201]; FOXC1 (BioGRID) [PMID 34551306]; FZR1 (BioGRID) [PMID 33306668]; GNL3L (IntAct) [PMID 30021884]; H2BC10 (IntAct/BioGRID) [PMID 25281560, 34079125]; H2BC21 (BioGRID) [PMID 35271311]; H2BC4 (IntAct/BioGRID) [PMID 25281560, 34079125]; H2BC6 (IntAct/BioGRID) [PMID 25281560, 34079125]; H2BC7 (IntAct/BioGRID) [PMID 25281560, 34079125]; H2BC8 (IntAct/BioGRID) [PMID 25281560, 34079125]; H3-3A (BioGRID) [PMID 36089195]; H3-3B (BioGRID) [PMID 36089195]; H3C1 (IntAct/BioGRID) [PMID 25281560, 29568061, 34079125, 36089195]; H3C10 (IntAct/BioGRID) [PMID 25281560, 29568061, 34079125, 36089195]; H3C11 (IntAct/BioGRID) [PMID 25281560, 29568061, 34079125, 36089195]; H3C12 (IntAct/BioGRID) [PMID 25281560, 29568061, 34079125, 36089195]; H3C2 (IntAct/BioGRID) [PMID 25281560, 29568061, 34079125, 36089195]; H3C3 (IntAct/BioGRID) [PMID 25281560, 29568061, 34079125, 36089195]; H3C4 (IntAct/BioGRID) [PMID 25281560, 29568061, 34079125, 36089195]; H3C6 (IntAct/BioGRID) [PMID 25281560, 29568061, 34079125, 36089195]; H3C7 (IntAct/BioGRID) [PMID 25281560, 29568061, 34079125, 36089195]; H3C8 (IntAct/BioGRID) [PMID 25281560, 29568061, 34079125, 36089195]; H4C1 (BioGRID) [PMID 27248496, 30804502].
SMCHD1 interacts with H4C11 (BioGRID) [PMID 27248496, 30804502]; H4C12 (BioGRID) [PMID 27248496, 30804502]; H4C13 (BioGRID) [PMID 27248496, 30804502]; H4C14 (BioGRID) [PMID 27248496, 30804502]; H4C15 (BioGRID) [PMID 27248496, 30804502]; H4C16 (BioGRID) [PMID 27248496, 30804502]; H4C2 (BioGRID) [PMID 27248496, 30804502]; H4C3 (BioGRID) [PMID 27248496, 30804502]; H4C4 (BioGRID) [PMID 27248496, 30804502]; H4C5 (BioGRID) [PMID 27248496, 30804502]; H4C6 (BioGRID) [PMID 27248496, 30804502]; H4C8 (BioGRID) [PMID 27248496, 30804502]; H4C9 (BioGRID) [PMID 27248496, 30804502]; HDLBP (BioGRID) [PMID 36244648]; HECW2 (BioGRID) [PMID 24163370]; HMGN5 (BioGRID) [PMID 35271311]; HNRNPCL2 (BioGRID) [PMID 33961781]; IDH2 (BioGRID) [PMID 24981860]; IFI16 (BioGRID) [PMID 25693804]; ITGA4 (BioGRID) [PMID 22623428]; JUN (IntAct) [PMID 25609649]; KDM4C (IntAct/BioGRID) [PMID 24981860]; KDM4D (IntAct/BioGRID) [PMID 24981860]; KLF16 (IntAct/BioGRID) [PMID 35140242]; LGALS9 (BioGRID) [PMID 31995728].
SMCHD1 interacts with LGR4 (BioGRID) [PMID 24639526]; LHX2 (IntAct/BioGRID) [PMID 35140242]; LINC-PINT (IntAct) [PMID 30367041]; LMNA (IntAct/BioGRID) [PMID 29568061]; LRIF1 (IntAct/BioGRID) [PMID 23542155, 26496610]; LRRC31 (BioGRID) [PMID 33005030]; MAB21L2 (BioGRID) [PMID 33961781]; MAGEF1 (BioGRID) [PMID 33961781]; MAPK1 (IntAct) [PMID 34591642]; MATR3 (BioGRID) [PMID 29511296]; MDC1 (IntAct/BioGRID) [PMID 29656893]; MECOM (BioGRID) [PMID 23858473]; MKRN1 (BioGRID) [PMID 32460013]; MPDZ (BioGRID) [PMID 33961781]; MVB12A (BioGRID) [PMID 26344197]; MYC (BioGRID) [PMID 29467282, 35013218, 36424410]; MYCN (BioGRID) [PMID 35013218]; NAA40 (BioGRID) [PMID 33916271]; NARS2 (BioGRID) [PMID 35831314]; NBR1 (BioGRID) [PMID 33545068]; NEK4 (IntAct/BioGRID) [PMID 25798074]; NMI (BioGRID) [PMID 33961781]; NOLC1 (BioGRID) [PMID 33961781]; NOTCH1 (IntAct/BioGRID) [PMID 23022380]; NR2C2 (BioGRID) [PMID 30463901].
SMCHD1 interacts with NR3C1 (BioGRID) [PMID 28611094]; NTRK1 (BioGRID) [PMID 25921289]; NUDCD1 (IntAct) [PMID 29021621]; NUPR1 (BioGRID) [PMID 32780723]; OBSL1 (BioGRID) [PMID 24711643]; OGT (IntAct/BioGRID) [PMID 27705803]; OPTN (BioGRID) [PMID 33961781]; PAGE4 (BioGRID) [PMID 32698014]; PARP1 (BioGRID) [PMID 34079125]; PAX6 (IntAct/BioGRID) [PMID 35140242]; PDCD4 (BioGRID) [PMID 29395067]; PEG10 (BioGRID) [PMID 34133714]; PER2 (BioGRID) [PMID 35122331]; PHYHIPL (BioGRID) [PMID 33961781]; PLEKHA4 (BioGRID) [PMID 31091453]; PML (BioGRID) [PMID 34795231]; POLR1G (BioGRID) [PMID 34079125]; PPP1R13L (BioGRID) [PMID 33961781]; PRPS2 (BioGRID) [PMID 33961781]; PTEN (BioGRID) [PMID 31685992]; PTS (BioGRID) [PMID 35831314]; RAF1 (BioGRID) [PMID 36244648]; RIF1 (BioGRID) [PMID 24981860]; RNF2 (BioGRID) [PMID 24457600]; RPL35A (BioGRID) [PMID 33961781].
SMCHD1 interacts with SEPTIN7 (IntAct/BioGRID) [PMID 30021884]; SF3A1 (BioGRID) [PMID 24981860]; SF3A3 (BioGRID) [PMID 24981860]; SGTA (BioGRID) [PMID 35543156]; SGTB (IntAct/BioGRID) [PMID 30021884]; SHMT2 (BioGRID) [PMID 24981860]; SIRT7 (BioGRID) [PMID 22586326]; SNCA (BioGRID) [PMID 36634849]; SNW1 (IntAct/BioGRID) [PMID 20467437]; SOX15 (IntAct/BioGRID) [PMID 35140242]; SOX2 (IntAct/BioGRID) [PMID 35140242]; SOX5 (IntAct/BioGRID) [PMID 35140242]; SOX6 (IntAct/BioGRID) [PMID 35140242]; SPRED2 (BioGRID) [PMID 33961781]; SPTAN1 (BioGRID) [PMID 24981860]; SRGAP3 (BioGRID) [PMID 33961781]; SRPK2 (BioGRID) [PMID 26167880]; STAU1 (BioGRID) [PMID 30948266]; STING1 (BioGRID) [PMID 33961781]; SUMO2 (BioGRID) [PMID 19394292, 32786267]; TAF4 (BioGRID) [PMID 24981860]; TEAD1 (IntAct/BioGRID) [PMID 35140242]; TERF2IP (BioGRID) [PMID 34079125]; TIPARP (BioGRID) [PMID 35439318]; TNIK (IntAct) [PMID 31413325].
SMCHD1 interacts with TNIP2 (BioGRID) [PMID 27609421]; TOLLIP (BioGRID) [PMID 33545068]; TRIM21 (BioGRID) [PMID 24981860]; TRIM25 (BioGRID) [PMID 26344197, 29117863]; TRIM67 (BioGRID) [PMID 36215168]; TRPC4AP (IntAct/BioGRID) [PMID 28514442, 33961781]; TSG101 (BioGRID) [PMID 26344197]; TSHB (IntAct/BioGRID) [PMID 28514442, 33961781]; U2SURP (BioGRID) [PMID 24981860]; UBE2A (BioGRID) [PMID 28031328]; UBQLN1 (BioGRID) [PMID 33277362]; UFL1 (BioGRID) [PMID 32807901]; USP14 (BioGRID) [PMID 30425250]; VCAM1 (IntAct) [PMID 22623428]; VIRMA (BioGRID) [PMID 29507755]; WARS1 (BioGRID) [PMID 26344197]; WDR5 (BioGRID) [PMID 33022573]; WDR76 (BioGRID) [PMID 27248496]; WIF1 (BioGRID) [PMID 33961781]; XRCC6 (BioGRID) [PMID 30585729]; YY1 (IntAct/BioGRID) [PMID 35140242]; ZNF330 (BioGRID) [PMID 34079125]; ZRANB1 (BioGRID) [PMID 35944360].